Phenotype: decreased transcription from RNA polymerase II promoter during vegetative growth
Species: Schizosaccharomyces pombe
Database: PomBase single-locus phenotype annotations
Description: A cellular process phenotype observed in the vegetative growth phase of the life cycle in which transcription from one or more RNA polymerase II promoters occurs to a lower extent than normal.
Identifier: FYPO:0005229
Synonyms: decreased transcription from RNA pol II promoter during vegetative growth; reduced transcription from RNA polymerase II promoter
Parent terms: is a decreased transcription during vegetative growth
Child terms with annotated genes: decreased transcription from SRE promoter (5); abolished transcription from RNA polymerase II promoter (4); decreased transcription from CDRE promoter in response to calcium ion (1); decreased transcription from CDRE promoter in response to salt stress (6); decreased transcription from CDRE promoter in response to micafungin (6); decreased transcription from MCB promoter (27); decreased transcription from CRE promoter (2); decreased transcription of amino acid biosynthesis genes (1)

Genes whose perturbation gives this phenotype (3):
- rrp6 (exosome 3'-5' exoribonuclease subunit Rrp6): rrp6delta (deletion, Chromatin immunoprecipitation experiment) PMID:24493644
- spt5 (DSIF transcription elongation factor complex subunit Spt5): spt5-degron (fusion_or_chimera, Knockdown, Chromatin immunoprecipitation experiment) PMID:28366642
- sua7 (transcription factor TFIIB): sua7+ (wild_type, Knockdown, Enzyme assay data) PMID:12359329

Further genes annotated to more specific terms (45):
yam8 cmk1 nht1 rps2801 cch1 iec3 eme1 ies6 fil1 pck2 mkh1 ser2 elp4 ssp2 rst2 sre1 rpl1101 mms19 pht1 cid14 ies2 ies4 hht2 thi1 elp1
arp5 rpl3703 pek1 caa1 rep2 elp6 ofd1 kti12 mtq2 arp8 tom70 trm112 sty1 ubc14 hhp2 atf1 thi5 pmk1 rpl2702 gcn5
